ubiquitin ligase complex
Homo sapiens, Harmonizome dataset COMPARTMENTS Curated Protein Localization Evidence Scores

A protein complex that includes a ubiquitin-protein ligase and other proteins that may confer substrate specificity on the complex. (Gene Ontology, GO_0000151)

Set type: cellular component
Association: protein-cellular component associations by integrating evidence from manual literature curation
Measurement: association by literature curation

Genes (173):
RBX1, CUL2, CUL1, CUL7, RNF31, CAND1, CUL5, FBXL15, CUL9, ANAPC13, UBE2B, RNF8, RNF7, RNF2, BRCA1, CUL3, DYRK2, TRAF7, DCAF13, DCAF12, DCAF11, DCAF10, DCAF17, DCAF16, KLHL25,
KLHL21, KLHL20, KLHL22, CDC23, BRAP, BTRC, RNF40, SMURF2, FBXO44, PRKN, LMO7, RCHY1, RNF168, GAN, CRBN, DDB1, SPOPL, BABAM2, FBXL7, KEAP1, CUL4A, CUL4B, DTL, RNF11, DCUN1D1,
FBXO9, FBXO8, FBXW8, FBXW4, FBXW5, FBXW7, BRCC3, UBE2N, UBE2A, UBE2C, UBE2S, TNFAIP1, CDC16, FBXO4, FBXO6, FBXO7, ZER1, FBXL19, SHARPIN, TRPC4AP, ENC1, USP47, ASB4, ERCC8, OS9,
DCAF7, DCAF6, DCAF5, DCAF4, DCAF8, RBCK1, KLHL42, WWP1, COMMD1, FBXO10, FBXO11, FBXO17, STUB1, TSPAN17, KLHL12, KLHL13, KCTD13, ANAPC1, ANAPC2, ANAPC5, ANAPC4, ANAPC7, UBE4B, KLHL41, SPOP,
FBXL5, ARIH1, PEDS1, UBE2E1, ELOB, SKP2, SKP1, USP33, RNF20, BMI1, CCNF, FBXW11, BARD1, CDC27, FBXL3, FBXO31, FBXO21, KLHL7, ANAPC10, KLHL3, KLHL8, KLHL9, ANAPC11, ANAPC16, UBE2L3,
ANAPC15, FBXO24, FBXO25, PEDS1-UBE2V1, FBXO27, CDC26, GPR37, SUGT1, ATG3, FBXO2, GLMN, UBE4A, AMFR, UBE2D1, UBE2D2, DDB2, KLHL2, WWP2, CBLL1, KCTD10, TOPORS, FBXL4, VCP, BUB1B, DERL1,
RNF144B, NEDD4, TRAF2, IKBKG, NEURL2, OTULIN, ASB2, FBXO15, FBXL12, CACUL1, MIB2, UBR1, UBR2, PCGF6, PCGF2, CBX8, PHC2, CBX4, CBX2, PHC3, PHC1, RING1, CBX7
